# NOP58

Organism: Homo sapiens
Source: Enrichr library huMAP
Set type: proteins that physically interact with the named protein or belong to its complex
Resource: http://proteincomplexes.org/

Genes (30):
- ATP5F1A (ATP synthase F1 subunit alpha)
- DDX47 (DEAD-box helicase 47)
- EBNA1BP2 (EBNA1 binding protein 2)
- EEF1G (eukaryotic translation elongation factor 1 gamma)
- FBL (fibrillarin rRNA 2'-O-methyltransferase)
- GRWD1 (glutamate rich WD repeat containing 1)
- NOL6 (nucleolar protein 6)
- NOLC1 (nucleolar and coiled-body phosphoprotein 1)
- NOP10 (NOP10 ribonucleoprotein)
- PES1 (pescadillo ribosomal biogenesis factor 1)
- RPF2 (ribosome production factor 2 homolog)
- RPL10 (ribosomal protein L10)
- RPL11 (ribosomal protein L11)
- RPL12 (ribosomal protein L12)
- RPL14 (ribosomal protein L14)
- RPL27 (ribosomal protein L27)
- RPL3 (ribosomal protein L3)
- RPL30 (ribosomal protein L30)
- RPL35A (ribosomal protein L35a)
- RPL7 (ribosomal protein L7)
- RPLP0 (ribosomal protein lateral stalk subunit P0)
- RPLP2 (ribosomal protein lateral stalk subunit P2)
- RPS14 (ribosomal protein S14)
- RPS15A (ribosomal protein S15a)
- RPS3A (ribosomal protein S3A)
- RPS4X (ribosomal protein S4 X-linked)
- RPS7 (ribosomal protein S7)
- RPS9 (ribosomal protein S9)
- SRPK2 (SRSF protein kinase 2)
- YBX1 (Y-box binding protein 1)
